GO term: negative regulation of protein secretion
Species: Macaca mulatta
Database: Gene Ontology annotations
Description: Any process that stops, prevents, or reduces the frequency, rate or extent of the controlled release of a protein from a cell.
Identifier: GO:0050709
Synonyms: down regulation of protein secretion; down-regulation of protein secretion; downregulation of protein secretion
Parent terms: is a regulation of protein secretion; is a negative regulation of protein transport; is a negative regulation of secretion by cell
Regulates: negatively regulates protein secretion
Child terms with annotated genes: negative regulation of insulin secretion (12); negative regulation of Wnt protein secretion (1); negative regulation of adiponectin secretion (3); negative regulation of secretion of lysosomal enzymes (1); negative regulation of renin secretion into blood stream (2); negative regulation of matrix metallopeptidase secretion (1)
Aspect: biological process
Evidence codes: IEA electronic annotation

Genes annotated directly: involved in, IEA (13):
ADTRP APOE DPH3 DRD2 DRD3 DRD4 FRMD4A HMGCR INS RHBDF1 RHBDF2 RSAD2 SERGEF

Further genes annotated to more specific terms (20):
- GNAZ (G protein subunit alpha z)
- CHGA (chromogranin A)
- CD200 (CD200 molecule)
- KCNB1 (potassium voltage-gated channel subfamily B member 1)
- KLF7 (KLF transcription factor 7)
- CCN3 (cellular communication network factor 3)
- RAB11FIP1 (RAB11 family interacting protein 1)
- SIRT4 (sirtuin 4)
- NR1H3 (nuclear receptor subfamily 1 group H member 3)
- OPRM1 (opioid receptor mu 1)
- PDE1C (phosphodiesterase 1C)
- GNAO1 (G protein subunit alpha o1)
- IRS1 (insulin receptor substrate 1)
- SRRM3 (serine/arginine repetitive matrix 3)
- ADRA2A (adrenoceptor alpha 2A)
- F2R (coagulation factor II thrombin receptor)
- FAM3D (FAM3 metabolism regulating signaling molecule D)
- RAB11FIP5 (RAB11 family interacting protein 5)
- REST (RE1 silencing transcription factor)
- RAB11FIP3 (RAB11 family interacting protein 3)
